Organism: Macaca mulatta
Source: Gene Ontology annotations
Aspect: biological process
Evidence codes: IBA biological aspect of ancestor; IEA electronic annotation

Genes annotated directly (2):
- KICS2 (KICSTOR subunit 2): involved in, IBA; IEA
- LMBRD1 (LMBR1 domain containing 1): involved in, IBA; IEA

Genes annotated directly: involved in, IEA (11):
- ATP13A2 (ATPase cation transporting 13A2)
- CD81 (CD81 molecule)
- KPTN (kaptin, actin binding protein)
- LAMTOR4 (late endosomal/lysosomal adaptor, MAPK and MTOR activator 4)
- MFSD1 (major facilitator superfamily domain containing 1)
- RAB7A (RAB7A, member RAS oncogene family)
- RRAGA (Ras related GTP binding A)
- RRAGC (Ras related GTP binding C)
- RTN4 (reticulon 4)
- SH3BP4 (SH3 domain binding protein 4)
- SZT2 (SZT2 subunit of KICSTOR complex)

Further genes annotated to more specific terms (19):
- VPS54 (VPS54 subunit of GARP complex)
- LAPTM5 (lysosomal protein transmembrane 5)
- M6PR (mannose-6-phosphate receptor, cation dependent)
- CLU (clusterin)
- HGS (hepatocyte growth factor-regulated tyrosine kinase substrate)
- AP3D1 (adaptor related protein complex 3 subunit delta 1)
- AP4M1 (adaptor related protein complex 4 subunit mu 1)
- SORL1 (sortilin related receptor 1)
- SNX16 (sorting nexin 16)
- NEDD4 (NEDD4 E3 ubiquitin protein ligase)
- VPS53 (VPS53 subunit of GARP complex)
- GNPTAB (N-acetylglucosamine-1-phosphate transferase subunits alpha and beta)
- IGF2R (insulin like growth factor 2 receptor)
- GCC2 (GRIP and coiled-coil domain containing 2)
- GGA3 (golgi associated, gamma adaptin ear containing, ARF binding protein 3)
- ZFYVE16 (zinc finger FYVE-type containing 16)
- HSPA8 (heat shock protein family A (Hsp70) member 8)
- LAMP2 (lysosomal associated membrane protein 2)
- SCARB2 (scavenger receptor class B member 2)

GO term: protein localization to lysosome
A process in which a protein is transported to, or maintained in, a location within a lysosome.
Identifier: GO:0061462
Parent terms: is a protein localization to vacuole
Child terms with annotated genes: protein targeting to lysosome (19); neurotransmitter receptor transport, postsynaptic endosome to lysosome (1)
